Formation of apoptosome
Homo sapiens, Harmonizome dataset Reactome Pathways 2024

Link: https://reactome.org/PathwayBrowser/#/R-HSA-111458
Set type: pathway
Association: protein-pathway associations from curated pathways
Measurement: association by literature curation

Genes (11):
APAF1 APIP AVEN CARD8 CASP9 CYCS DIABLO MAPK1 MAPK3 UACA XIAP
